negative regulation of bile acid biosynthetic process (GO:0070858)
Homo sapiens, miEAA, GO Annotations indirect mature

microRNAs (92):
hsa-miR-1200, hsa-miR-1277-5p, hsa-miR-1294, hsa-miR-138-5p, hsa-miR-148b-3p, hsa-miR-1587, hsa-miR-181a-5p, hsa-miR-190a-3p, hsa-miR-193a-5p, hsa-miR-198, hsa-miR-223-5p, hsa-miR-2467-3p, hsa-miR-2681-5p, hsa-miR-297, hsa-miR-29a-5p, hsa-miR-3074-5p, hsa-miR-30c-1-3p, hsa-miR-30c-2-3p, hsa-miR-3170, hsa-miR-3192-5p, hsa-miR-335-5p, hsa-miR-3612, hsa-miR-3620-5p, hsa-miR-3665, hsa-miR-3671,
hsa-miR-377-3p, hsa-miR-378a-5p, hsa-miR-3924, hsa-miR-3973, hsa-miR-4316, hsa-miR-4432, hsa-miR-4446-3p, hsa-miR-4456, hsa-miR-4492, hsa-miR-4498, hsa-miR-4501, hsa-miR-4505, hsa-miR-4656, hsa-miR-466, hsa-miR-4666a-5p, hsa-miR-4675, hsa-miR-4721, hsa-miR-4741, hsa-miR-4762-5p, hsa-miR-4787-3p, hsa-miR-489-3p, hsa-miR-5001-5p, hsa-miR-5011-5p, hsa-miR-520g-3p, hsa-miR-520h,
hsa-miR-541-3p, hsa-miR-548u, hsa-miR-5572, hsa-miR-5589-3p, hsa-miR-567, hsa-miR-574-5p, hsa-miR-5787, hsa-miR-607, hsa-miR-6079, hsa-miR-6134, hsa-miR-615-5p, hsa-miR-627-3p, hsa-miR-650, hsa-miR-6507-3p, hsa-miR-654-5p, hsa-miR-670-5p, hsa-miR-671-5p, hsa-miR-6721-5p, hsa-miR-6731-5p, hsa-miR-6737-5p, hsa-miR-675-3p, hsa-miR-676-5p, hsa-miR-6769a-5p, hsa-miR-6769b-5p, hsa-miR-6788-5p,
hsa-miR-6812-5p, hsa-miR-6819-5p, hsa-miR-6828-5p, hsa-miR-6829-5p, hsa-miR-6855-5p, hsa-miR-6867-5p, hsa-miR-6878-5p, hsa-miR-7152-5p, hsa-miR-7161-5p, hsa-miR-762, hsa-miR-7704, hsa-miR-7854-3p, hsa-miR-8070, hsa-miR-8085, hsa-miR-877-5p, hsa-miR-888-5p, hsa-miR-92a-2-5p
